# cataract 11 multiple types

Organism: Danio rerio
Source: Alliance of Genome Resources disease annotations
Evidence codes: IEA electronic annotation

A cataract that has material basis in heterozygous mutation in the PITX3 gene on chromosome 10q24.

Associated genes (1):
- pitx3 (paired-like homeodomain 3): implicated via orthology, IEA based on PITX3 (Hsa)

Identifier: DOID:0110249
Synonyms: CPP4; CTPP4; CTRCT11; posterior polar cataract 11; posterior polar cataract 11 with microphthalmia and neurodevelopmental abnormalities; posterior polar cataract 4
Parent terms: is a autosomal dominant disease; is a autosomal recessive disease; is a cataract
